Organism: Homo sapiens
Source: Harmonizome dataset TISSUES Text-mining Tissue Protein Expression Evidence Scores
Set type: tissue
Association: protein-tissue associations from automated text-mining of biomedical literature
Measurement: association by text-mining

Genes (101):
FLG, IVL, POLR1A, SUCLG2, PHKA1, SPRR1B, ATF7, CASP14, MYBL1, IGF2-AS, KRT1, KRT10, ABHD14A, FTSJ1, GPD1, TGM1, PCDH1, GFER, CAT, GLYAT, KIR2DL3, KRT3, CLDN2, KIR2DL1, CYP20A1,
CSN1S1, SOD2, INTS11, LORICRIN, PPAN, CBS, LYZ, TPRG1L, EXO1, MIRLET7B, AASDHPPT, KRT14, GAS1, GNB1, MEGF6, MED28, KRT12, ULK1, ACSS2, CD1A, MIR31, GH2, MRS2, SELENBP1, GPX5,
ASRGL1, GPX4, HBG2, SYNE1, GPX1, LRBA, RSPO1, ME2, PLOD1, BOC, MUC5B, GLB1, RER1, LSS, ME1, MYB, PDCL, SLC27A1, ACD, TFPI, CGB7, CGB5, CD207, TYR, CGB3,
CGB8, KLK11, KRT4, ME3, FDFT1, PDC, GALP, MGAM, PAPSS1, KIR3DL1, FADS1, UGCG, GUSB, DSG1, SHMT1, COL7A1, FASN, LAP3, ALB, ADORA2A, GLUL, ALLC, ACR, CFD, GPC3,
OCLN

Set: submerged culture
A method for growing pure cultures of aerobic bacteria in which microorganisms are incubated in a liquid medium subjected to continuous, vigorous agitation. (BRENDA Tissue and Enzyme Source Ontology, BTO_0004503)
